Organism: Mus musculus
Source: Gene Ontology annotations
Aspect: molecular function
Evidence codes: IBA biological aspect of ancestor; IEA electronic annotation

Genes annotated directly (2):
- Amdhd1 (amidohydrolase domain containing 1): enables, IEA
- Cad (carbamoyl-phosphate synthetase 2, aspartate transcarbamylase, and dihydroorotase): enables, IEA

Genes annotated directly: enables, IBA (5):
Crmp1, Dpysl2, Dpysl3, Dpysl4, Dpysl5

Further genes annotated to more specific terms (7):
Dclre1a, Dclre1b, Dpep1, Dpys, Mblac2, Oplah, Urah

GO term: hydrolase activity, acting on carbon-nitrogen (but not peptide) bonds, in cyclic amides
Catalysis of the hydrolysis of any non-peptide carbon-nitrogen bond in a cyclic amide.
Identifier: GO:0016812
Parent terms: is a hydrolase activity, acting on carbon-nitrogen (but not peptide) bonds
Child terms with annotated genes: dihydroorotase activity (1); dihydropyrimidinase activity (1); beta-lactamase activity (4); 5-oxoprolinase (ATP-hydrolyzing) activity (1); hydroxyisourate hydrolase activity (1); imidazolonepropionase activity (1)
